GOBP_NEGATIVE_REGULATION_OF_VASCULAR_ASSOCIATED_SMOOTH_MUSCLE_CELL_MIGRATION
Mus musculus, MSigDB 2026.2.Mm, GO biological process

negative regulation of vascular associated smooth muscle cell migration

Exact source: GO:1904753

Members (13):
- Adipoq (adiponectin, C1Q and collagen domain containing)
- Drd4 (dopamine receptor D4)
- Gna12 (guanine nucleotide binding protein, alpha 12)
- Gna13 (guanine nucleotide binding protein, alpha 13)
- Mef2c (myocyte enhancer factor 2C)
- Myh9 (myosin, heavy polypeptide 9, non-muscle)
- Myocd (myocardin)
- Nfe2l2 (nuclear factor, erythroid derived 2, like 2)
- Prkg1 (protein kinase, cGMP-dependent, type I)
- Ptpn1 (protein tyrosine phosphatase, non-receptor type 1)
- Rhoa (ras homolog family member A)
- Tafa5 (TAFA chemokine like family member 5)
- Tpm1 (tropomyosin 1, alpha)
